Organism: Homo sapiens
Source: Alliance of Genome Resources disease annotations
Evidence codes: IAGP association of genotype and phenotype; IEA electronic annotation

Associated genes (4):
- DNM2 (dynamin 2): implicated, IAGP
- MTMR14 (myotubularin related protein 14): implicated, IAGP
- MX1 (MX dynamin like GTPase 1): implicated via orthology, IEA based on VPS1 (Sce)
- MX2 (MX dynamin like GTPase 2): implicated via orthology, IEA based on VPS1 (Sce)

Disease: centronuclear myopathy 1
An autosomal dominant centronuclear myopathy characterized by slowly progressive muscle wasting and weakness involving mainly the limb girdle, trunk, and neck muscles that has material basis in heterozygous mutation in DNM2 on 19p13.2.
Identifier: DOID:0111223
Synonyms: centronuclear myopathy, dominant; CNM1; MTMR14-RELATED CONDITION
Parent terms: is a autosomal dominant centronuclear myopathy; is a congenital structural myopathy
